GO term: GDP-D-glucose phosphorylase activity
Species: Xenopus tropicalis
Database: Gene Ontology annotations
Description: Catalysis of the reaction: GDP-alpha-D-glucose + phosphate = alpha-D-glucose-1-phosphate + GDP.
Identifier: GO:0080048
Synonyms: GDP:glucose-1-phosphate guanyltransferase activity; glucose-1-phosphate guanylyltransferase (GDP) activity
Parent terms: is a guanylyltransferase activity
Aspect: molecular function
Evidence codes: IBA biological aspect of ancestor; IEA electronic annotation; ISS sequence or structural similarity

Genes annotated directly (1):
- gdpgp1 (GDP-D-glucose phosphorylase 1): enables, IEA; ISS; IBA
